microRNA set: mesenchymal cell apoptotic process involved in metanephros development (GO:1900200)
Species: Mus musculus
Database: miEAA, GO Annotations indirect mature

microRNAs (2):
- mmu-miR-124-3p
- mmu-miR-802-5p
